GO term: aldose 1-dehydrogenase activity
Species: Mus musculus
Database: Gene Ontology annotations
Description: Catalysis of the reaction: D-aldose + NAD+ = D-aldonolactone + NADH.
Identifier: GO:0047640
Parent terms: is a oxidoreductase activity, acting on the CH-OH group of donors, NAD or NADP as acceptor
Aspect: molecular function
Evidence codes: IEA electronic annotation

Genes annotated directly (1):
- H6pd (hexose-6-phosphate dehydrogenase (glucose 1-dehydrogenase)): enables, IEA
